CTBP2
Homo sapiens, miEAA, NPInter mature

microRNAs (48):
- hsa-miR-101-3p
- hsa-miR-103b
- hsa-miR-106b-3p
- hsa-miR-1224-3p
- hsa-miR-1237-3p
- hsa-miR-1238-3p
- hsa-miR-129-5p
- hsa-miR-1323
- hsa-miR-144-3p
- hsa-miR-145-3p
- hsa-miR-181a-2-3p
- hsa-miR-217-5p
- hsa-miR-224-3p
- hsa-miR-2278
- hsa-miR-3065-3p
- hsa-miR-3130-3p
- hsa-miR-3136-5p
- hsa-miR-3167
- hsa-miR-338-3p
- hsa-miR-342-3p
- hsa-miR-370-3p
- hsa-miR-377-3p
- hsa-miR-4325
- hsa-miR-492
- hsa-miR-495-3p
- hsa-miR-509-3-5p
- hsa-miR-509-3p
- hsa-miR-513a-3p
- hsa-miR-532-3p
- hsa-miR-545-3p
- hsa-miR-548a-3p
- hsa-miR-548e-3p
- hsa-miR-548f-3p
- hsa-miR-548o-3p
- hsa-miR-548x-3p
- hsa-miR-553
- hsa-miR-570-3p
- hsa-miR-582-3p
- hsa-miR-603
- hsa-miR-609
- hsa-miR-653-5p
- hsa-miR-670-3p
- hsa-miR-7-1-3p
- hsa-miR-7-2-3p
- hsa-miR-802
- hsa-miR-876-3p
- hsa-miR-877-3p
- hsa-miR-889-3p
